carbohydrate derivative transport
Drosophila melanogaster, Gene Ontology annotations

The directed movement of a carbohydrate derivative into, out of or within a cell, or between cells, by means of some agent such as a transporter or pore.

Identifier: GO:1901264
Parent terms: is a transport
Child terms with annotated genes: hexose phosphate transport (1); nucleotide-sugar transmembrane transport (12); peptidoglycan transport (1); nucleoside transport (6); purine ribonucleotide transport (8); deoxynucleotide transport (1); glycolipid transport (1)
Aspect: biological process
Evidence codes: IEA electronic annotation

Genes annotated directly (1):
- PMP34 (Peroxisomal Membrane Protein 34): involved in, IEA

Further genes annotated to more specific terms (29):
Ant2, CG14511, CG14971, CG3149, CG42322, CG5281, CG8046, CG8195, CNT1, CNT2, Efr, Ent1, Ent2, Ent3, frc, meigo, MFS16, MFS18, Mpv17, nac, Papst2, Rim2, SCaMC, senju, sesB,
sll, Tango9, Ugalt, w
